alternative mRNA splicing, via spliceosome (GO:0000380)
Mus musculus, miEAA, GO Annotations indirect mature

microRNAs (36):
- mmu-miR-26b-5p
- mmu-miR-669d-5p
- mmu-miR-875-5p
- mmu-miR-30d-5p
- mmu-miR-26a-5p
- mmu-miR-466k
- mmu-miR-694
- mmu-miR-223-3p
- mmu-miR-758-3p
- mmu-miR-466n-5p
- mmu-miR-30a-5p
- mmu-miR-466l-5p
- mmu-miR-30c-5p
- mmu-miR-30e-5p
- mmu-miR-362-5p
- mmu-miR-384-5p
- mmu-miR-466d-5p
- mmu-miR-592-5p
- mmu-miR-149-5p
- mmu-miR-136-5p
- mmu-miR-34b-5p
- mmu-miR-297a-5p
- mmu-miR-686
- mmu-miR-1199-5p
- mmu-miR-505-3p
- mmu-miR-9-5p
- mmu-miR-669n
- mmu-miR-24-3p
- mmu-miR-1949
- mmu-miR-28a-5p
- mmu-miR-15a-5p
- mmu-miR-466i-5p
- mmu-miR-30b-5p
- mmu-miR-425-5p
- mmu-miR-129-5p
- mmu-miR-190a-5p
